Organism: Mus musculus
Source: miEAA, miRPathDB GO Biological process mature

microRNAs (1):
- mmu-miR-16-5p

microRNA set: regulation of mitochondrial membrane permeability
